microRNA set: GO0045217 cell cell junction maintenance
Species: Mus musculus
Database: miEAA, miRWalk GO mature

microRNAs (4):
mmu-miR-362-5p, mmu-miR-223-3p, mmu-miR-340-5p, mmu-miR-155-5p
